Organism: Mus musculus
Source: Gene Ontology annotations
Aspect: biological process
Evidence codes: IEA electronic annotation; IMP mutant phenotype; ISO sequence orthology; NAS non-traceable author statement

Genes annotated directly (7):
- Kcnd3 (potassium voltage-gated channel, Shal-related family, member 3): involved in, NAS PMID:21349352; IEA; ISO
- Kcne2 (potassium voltage-gated channel, Isk-related subfamily, gene 2): involved in, ISO
- Kcnh2 (potassium voltage-gated channel, subfamily H (eag-related), member 2): involved in, ISO
- Kcnip1 (Kv channel-interacting protein 1): involved in, NAS PMID:21349352
- Kcnip2 (Kv channel-interacting protein 2): involved in, ISO
- Kcnq1 (potassium voltage-gated channel, subfamily Q, member 1): involved in, IMP PMID:16314573
- Slc24a4 (solute carrier family 24 (sodium/potassium/calcium exchanger), member 4): involved in, IMP (occurs in olfactory epithelial cell; part of detection of chemical stimulus involved in sensory perception of smell) PMID:28053034

Genes annotated directly: involved in, IEA; ISO (6):
- Kcne1 (potassium voltage-gated channel, Isk-related subfamily, member 1)
- Kcnd2 (potassium voltage-gated channel, Shal-related family, member 2)
- Atp1b3 (ATPase, Na+/K+ transporting, beta 3 polypeptide)
- Atp1b2 (ATPase, Na+/K+ transporting, beta 2 polypeptide)
- Atp1b1 (ATPase, Na+/K+ transporting, beta 1 polypeptide)
- Atp1a1 (ATPase, Na+/K+ transporting, alpha 1 polypeptide)

Complexes and other annotated entities (1):
- Kv4.3-KChIP1 channel complex: involved in, NAS PMID:21349352

Further genes annotated to more specific terms (12):
Kcnn2, Scn2b, Kcnk16, Kcne5, Dlg1, Kcna1, Kcne3, Kcnj5, Kcna5, Kcnj8, Kcne4, Kcnj2

GO term: membrane repolarization
The process in which ions are transported across a membrane such that the membrane potential changes in the repolarizing direction, toward the steady state potential. For example, the repolarization during an action potential is from a positive membrane potential towards a negative resting potential.
Identifier: GO:0086009
Parent terms: is a regulation of membrane potential
Child terms with annotated genes: membrane repolarization during action potential (17); cardiac muscle cell membrane repolarization (15)
